# PMC8933915-12935 2022 2542 MOESM7 ESM.xlsx-MET GS-TAC MET

Organism: Homo sapiens
Source: Enrichr library Rummagene kinases
Set type: gene sets mined from supplementary tables of open-access papers
Resource: https://rummagene.com/

Genes (157):
VGLL4, HK1, CD274, SLC25A37, ADK, CCL20, RRAS, MYOF, PTX3, BCL7A, DNASE1L1, EFR3B, IER5, APLP2, MAPRE3, GSTM3, ARFGAP3, PLAUR, FOSL2, PTH1R, SLU7, MBNL2, SDC4, UBE2H, TBC1D15,
RGS2, MTMR3, NBR1, NR4A2, SLC43A1, GPI, STAG2, UPP1, SERPINA1, WDFY2, ITGAM, FBXO8, LMBR1L, CA5B, BRK1, SERPINB1, AP4M1, SAA1, LGALS3BP, MXD1, RGS3, GABARAPL3, IL1RAP, ATF3, ALDH7A1,
CHMP2A, CSRNP1, TENT5C, IL6, CLK4, CTSH, GABARAPL1, SNAI1, AKR1B1, ADAMTS1, FOSB, TPM4, NFKBIZ, FKBP14, UBE2L6, SOD2, ZNF277, MYO9B, HSD17B7, AIP, RYBP, G0S2, ENO1, YPEL2, ASB1,
ERN1, PPM1B, ICAM1, FNDC3B, MZT2B, EAF1, SAA2, ATP13A3, ADM, DDIT4, UBE2E2, KDM5B, PLEKHO2, LRRC58, CD68, UBA6, TMED4, ST3GAL1, PTPRJ, BET1L, ATG13, C1S, CYSTM1, CXCL2, HES7,
BCL6, PARM1, UBALD2, CCN2, NOCT, RPS25, CXCL3, PLK2, CXCL1, GSTM4, DXO, ITPRIP, CETN2, SQOR, SQSTM1, ATP6V1F, DDIT3, PELI1, COX7B, IDH2, PPP1R3B, TM4SF1, PRKAR1A, ERRFI1, SLC2A1,
MAFF, SRGN, PVR, NAMPT, GALC, FGD6, B2M, PGK1, CEMIP2, DPYD, ELP2, LAT2, MAP1LC3B2, SRPK1, PABIR3, DGKD, BAMBI, AREG, POLR1D, NIPAL3, PRKAB2, NEU1, LDAF1, C3, PELI2,
CDC42EP4, MAP1LC3B, LCP1, PROCR, PIM1, MZT2A, CFB

Study: PMC8933915
